Factor: ESR1 (estrogen receptor 1) (part 6 of 19)
Species: Homo sapiens
Database: GTRD 20.06
Method: at least one ChIP-seq meta-cluster of the factor in the promoter, -1000 to +100 bp from the transcription start site

Bound genes, continued:
MIR199B AC124312.2 ENSG00000248641 PRRT2 ENSG00000257296 LOC101927687 CMPK2 ENSG00000283171 PP2D1 ACKR5 TRBV11-2 ENSG00000280098 ENSG00000280216 RBMS3-AS2 HEY2-AS1 IGHV3-33-2 ST13P15 RNU6-566P DOLPP1 KCNAB3 DNPEP LINC02524 RNA5SP484 ENSG00000283186 TAF1C
AP005901.2 LINC01392 ENSG00000233349 AC006017.1 ENSG00000237460 ENSG00000229120 FAM86C2P MIR1293 LNCATV C11orf98 ENSG00000261823 AC068389.2 ENSG00000262140 ENSG00000253226 IGHV1-18 AJ009632.2 MIR4654 KLHL29 BAZ2B-AS1 SFXN3 RNU6-112P LINC02275 AC025165.4 KCND1 ENSG00000259433
AC023908.1 MERTK ZNF212 ENSG00000232063 RNU7-40P ENSG00000259512 ENSG00000272827 DUSP3 MIR3159 ENSG00000243479 ENSG00000260803 JAG2 DNAL4 RNU6-628P XRCC4 RPL21P103 LOC124907978 AMBN ENSG00000227518 KLHDC7A ENSG00000274256 ENSG00000249525 CDK14 AC068888.2 INMT-MINDY4
WDR44 ENSG00000254552 CEACAM8 ARFRP1 CTXND1 RNU7-56P PCLO DOCK9 ENSG00000280037 ZDHHC21 ENSG00000256664 PLCH2 RND3 AL121890.4 RPL19P6 ENSG00000279144 AP001189.4 AC091849.2 LINC03023 PSMD12P1 EPHA5 ENSG00000253840 ZNF736 AC023794.5 PCF11
DDX4 KLHL6-AS1 ENSG00000278206 ENSG00000280156 ENSG00000227271 AC007688.3 AL117341.1 ENSG00000267554 DUX4L16 ENSG00000279184 ENSG00000262587 ENSG00000274064 XIAPP1 CHFR AC113346.1 TPRG1-AS2 CYP2A7 AC008555.3 NACAP8 ZNF433-AS1 ENSG00000279196 ARHGEF28 LINC01640 SLC25A32 SBNO1
MIR4726 AC011243.1 METTL2A AC018766.1 GUSBP2 CD24 ENSG00000224670 MYO18B TNFSF12-TNFSF13 ARMCX1 AC099677.4 ENSG00000232830 CETN3-AS1 AC091685.1 UBE2NL LINC01128 SPANXN1 RPL23AP27 ENSG00000257411 ENSG00000261424 RN7SL68P RNU6-247P RN7SL555P AC008073.1 ADAM21
MIR1203 NEXMIF RNU6-475P MIR378J RNU6-1340P ENSG00000234647 ENSG00000255823 AC080011.1 UMPS HELB MIR6128 AC090692.1 ENSG00000267767 AC105450.1 ENSG00000254621 CERS2 CTDSPL2 CHD8 AL031773.1 LINC01227 COA5 MTCO2P29 RNU6-651P IRAK1BP1 MIR944
ENSG00000242814 RNU6-531P AC013394.1 ENSG00000270458 AL589765.2 ZDHHC17 ENSG00000228132 PHEX AC093849.1 ENSG00000213461 TYSND1 LINC02941 SLF1 ANKRD42-DT HNRNPL EREG ENSG00000213964 ENSG00000188280 ENSG00000232608 RN7SL275P ENSG00000217631 ENSG00000198526 ENSG00000224861 LINC01914 ENSG00000233851
MX2 DHPS ZNF814 AC008705.2 MIR548O2 ENSG00000274099 ENSG00000256672 ENSG00000229421 FGF19 LINC03051 ENSG00000170688 AC023813.1 OR52B1P CUL1 CHRAC1 POLR3DP1 ENSG00000237639 ENSG00000228948 ASCL3 ENSG00000236281 MCM9 VPS16 ITLN1 KRT18P28 PTPRVP
ENSG00000173867 SULT2A1 MX1 MRPS17P3 ENSG00000267938 LENG8-AS1 TMEM167A FHIP1A-DT RAI2 AC136475.5 RMC1 ENSG00000238059 AC139768.1 PPP1R12A ENSG00000214826 IGKV3D-11 NBPF11 RPL13AP12 ENSG00000255776 SLC16A1P1 MED12 AC002386.1 FAM86B1 RPS10P14 NMRK2
AC124067.1 PTTG1IP ENSG00000254496 ENSG00000280257 NECAB2 RNA5SP423 LOC124904710 ENSG00000276892 ENSG00000267570 PDS5A LINC00158 PLD6 TREML4 AC144836.1 ENSG00000230079 AC114741.1 RNA5SP145 CHSY3 ALDH1L1-AS1 ENSG00000236094 LINC02321 AC017104.3 RWDD4 ENSG00000267335 RPL17P13
LOC124903619 AC010761.1 ENSG00000279573 ASTN2-AS1 AC103719.1 OR7E94P PPP1R1B PITX3 RNA5SP369 ENSG00000251050 ENSG00000256499 CRTAP SRA1 KCNA1 LOC124901612 ENSG00000234436 APCDD1L-DT HTATIP2 RPL34P11 RN7SKP72 PLEKHN1 ENSG00000254712 CLEC4D TGOLN2 TMEM128
MIATNB ENSG00000257405 NADSYN1 ENSG00000223617 HOXB2 UBAP1 SOX18 EEF1DP5 TUBA3FP ZNF429 ENSG00000224460 RN7SKP262 ENSG00000224897 AC024941.1 ENSG00000186076 RNU6-8 LNX2 LINC00251 OR2A12 RNA5SP371 EPS15L1 ENSG00000250938 AL121583.1 SH3BP2 ENSG00000266561
AC025030.2 ENSG00000232350 LOC124900559 RHNO1 BGLAP TSKU RNU6-1211P RNU6-285P LINC01414 OR13C2 ENSG00000219653 DYNLT5 ARHGEF2-AS2 SAT2 AC025154.1 MIR4504 AP001880.2 RNU6-1190P ASAP1-IT2 CARMIL3 LOC100421093 LIF ENSG00000232576 ENSG00000257847 PRNP
OVOL1 ENSG00000249904 MS4A6E LOC124900310 RPL26P31 ENSG00000234261 AC100832.2 ENSG00000213630 PRKAR1B-AS1 LOC646804 SNORA63 SMURF1 ENSG00000259581 FAM66B ENSG00000273252 ENSG00000233347 ENSG00000275359 ENSG00000228196 MIR3616 LINC02400 RPL32P13 TRPV1 CETN1 CDC42 ENSG00000279675
CLDN11 LOC124900342 ZRSR2 ENSG00000268357 SLC25A1 LOC100420228 ENSG00000279376 ENSG00000279522 EMD TRBV6-6 RNU6-633P CDK1 LOC100129616 RN7SL654P PLVAP ENSG00000180867 RNA5SP239 ENSG00000232698 ENSG00000229747 FGL2 RPS4XP12 PCSK6 MIR4492 ENSG00000257820 LINC00628
RNU6-1003P MIB2 AC092669.1 LINC01520 TATDN2 FGFBP3 TP73-AS2 MIR4310 DNTTIP2 LOC124904778 GAPVD1 LGALS8 NDUFS3 MIR3117 ENSG00000239607 NDUFC1 ENSG00000228217 CYP2J2 ENSG00000238045 ENSG00000227747 SLC25A5-AS1 NTN3 RNA5SP320 LINC01746 ENSG00000233626
ENSG00000260924 ENSG00000283494 YPEL5P2 DLGAP2 ENSG00000231211 GAS6-DT TMEM39A ENSG00000230438 AC108704.1 AC127459.1 MIR4272 LOC105369728 ENSG00000283040 TMEM50B RNU6-454P AL499627.1 RNU4-12P CYTH4 ENSG00000223869 ENSG00000270598 CEP112 KCTD20 CCDC91 ENSG00000235944 MIR7973-2
ENSG00000262488 ENSG00000262678 UCHL5 AP000857.2 LCAT WIPI2 CYTH2 ALG9 PCNPP2 ADH5P5 H2AC1 AC008567.2 IFIT1B ENSG00000270282 ENSG00000269026 IPO9 CACNA1I GPT LINC03050 NFE2L1-DT UBASH3A AL391001.1 NBEAL1 AC022364.1 TBC1D12
UBE2Q2P6 IGSF9 PRR23E ENSG00000231712 RPS21 ADGRL1-AS1 INSIG2 RN7SL679P RPL32 ENSG00000279122 AC040936.1 EMX1 ENSG00000270382 ENSG00000233751 LCE1B PLG RNU6-511P ENSG00000234627 SLC10A4 MIR3667HG VASH1 SNORA21 ENSG00000214883 HLA-DMA ENSG00000231011
MYPOP RGS9 OR8X1P TNS4 AL162311.3 FAM153CP TKTL1 ENSG00000228350 AC012070.1 AP002360.2 ATL3 LOC124902078 MIR1271 ENTREP2 IGHVII-30-21 BACE1-AS ENSG00000230138 ORMDL1P1 ENSG00000235214 OR2L2 AL132655.2 RNU6-797P CELF2-AS1 RNU6-997P NUTF2P6
BEND4 ENSG00000215512 ENSG00000230932 ENSG00000236021 MIR1197 NLGN2 LOC124900179 GNB4 ENSG00000119660 LINC01342 AC008937.1 LINC02912 IL25 CYP27B1 ENSG00000254786 SPINK13 LOC105375341 AP001180.4 LOC101927089 ENSG00000236480 ARPP19 LOC101926956 ENSG00000237539 LINC02784 ENSG00000232065
ENSG00000258560 ENSG00000216663 THAP12P3 RNA5SP119 CGB8 PCDHA14 AC245052.1 AFAP1 MDFI ENSG00000255396 HEYL TMEM208 LINC02936 ZNF579 SNRPE BICD2 CEP57L1 ENSG00000271357 ZMYM1 GHR LINC01721 ZNF704 PHACTR1 AL355297.3 LRRC53
ENSG00000213239 LOC100420966 PCDH10 AC010735.2 ENSG00000233025 ENSG00000217643 MESP1 PCDHB1-AS1 PAQR5 ENSG00000213713 SLC36A3 ZNF181 RNU6-369P SNORA10B PDCD1 HMGN1P17 FLYWCH2 ENSG00000260007 KRT26 SLC38A2 PPIAP65 CYSLTR2 ENSG00000232946 RNU2-20P ENSG00000278421
ZDHHC18 ENSG00000278454 LINC01445 HDAC2 RAB11FIP2 PLD3 KPTN AL109763.1 AC092168.1 RNU4-72P RN7SL172P ENSG00000250437 ENSG00000275540 USP7-AS1 MIR599 TRIM21 AC004672.2 SLC37A2 SFRP5 CHST9 ANXA10 PLP1 RBM23 ZBED4 LYPLA1
IFI27L1 FLVCR2 SLC25A6P3 NTF4 ENSG00000274541 ANKRD12 NDUFA10 RPP14 LINC00472 MIR193B PRCC ENSG00000258674 ENSG00000279807 PDE1B ENSG00000227329 MRNIP NAA30 GSEC ENSG00000252762 LINC01553 LOC124903074 ENSG00000239263 AL136141.1 MYL12-AS1 NCF1
LOC101929308 CNOT4P1 TMEM80 CRYBA4 WEE2P1 LCE1D ENSG00000279120 RNU6-151P SULT1A2 GRIP1 AKT3-IT1 RNU6-731P SNORD29 LIMK1 CTNNA1-AS1 ENSG00000274214 WASH3P THUMPD1 HTR2A KRT18P54 NCBP1 LOC102723413 ENSG00000274491 MED14 TMEM231
MIR1250 ENSG00000236751 ENSG00000231296 DHX32 FAM163B ENSG00000280893 NYNRIN ENSG00000279499 LINC02957 TDP1 AC239802.1 DYNLRB2 MIR3170 ENSG00000266891 CYLD PIANP DPYD ING1 RPL12P36 USP14 MITF ENSG00000272180 RNU2-19P P4HB ENSG00000227586
EEF1GP3 ENSG00000272710 BPIFB1 NKTR PRKAR2A ENSG00000228956 AIF1L CAMK1 H3P20 CR559946.1 RLN1 AP001007.3 PPIAP57 LBX1 LINC02072 AF111167.1 FCN3 ENSG00000235818 ENSG00000275515 MIR579 DTD1-AS1 PF4 ENSG00000263063 RNU2-23P SLC4A9
SLC25A6 AC106795.3 RNU6-612P ENSG00000253049 SNCAIP STARD3 ENSG00000255227 SPMAP2 RN7SL726P ENSG00000255376 DCTN1-AS1 MIR548AU SBK2 ENSG00000271101 ENSG00000255193 BACH1-IT3 AC145207.1 SMG6 PDIA2 SPIN2P1 RNA5SP150 PDIA6 PAX4 AC091885.2 ENSG00000258782
ENSG00000280151 MTO1 RN7SL708P TP53I13 KMT5A AC112484.3 GRHL2-DT THRB RN7SL211P CCNB2P1 SNORA20 LOC105376588 AC009432.1 SLC45A2 VENTXP1 MIR4280 MROCKI BX470209.1 AC006205.1 AL356364.1 SBF1 ENSG00000233487 OSBP2 AK5 B3GALT1
AP005202.2 NEURL2 OR11G1P RBM38 GPR162 LAYN ADCY7 ENSG00000233437 LDOC1 ARL10 ENSG00000270255 LOC102723834 LOC101928499 MIR641 GALR1 TSSC2 EMX2 ENSG00000245526 UGT1A13P ENSG00000280128 FNBP1 AKIRIN2 ENSG00000230465 SOX11 SETP6
SNORD114-17 C3orf80 HYAL3 TUT1 ENSG00000281808 PRR3 HENMT1 ENSG00000224886 IQSEC3 P2RX7 PC RNVU1-1 LOC122394732 LINC01998 ENSG00000227728 AL359764.1 MGP ENSG00000268080 ENSG00000270067 DCC ENSG00000234801 ENSG00000232713 ENSG00000271350 OXA1L-DT ENSG00000213178
LOC100507053 ENSG00000226840 ENSG00000226285 RPS6P11 ENSG00000234521 AL049840.6 ENSG00000266181 LINC01514 ENSG00000231715 RBBP7 RN7SL350P RPL30P16 ENSG00000226412 TWIST2 ALDH7A1 AL513304.1 ENSG00000235514 ENSG00000236152 LOC124900556 MIR573 ENSG00000214132 GABARAPL3 AC080013.4 CRYAB AC064801.1
TNFSF10 ENSG00000216835 CNIH3-AS2 ENSG00000229830 RNU6-483P ENSG00000279881 TRIM77 EGFL6 LOC105370635 ARPC1B CRX RNA5SP179 FGF12 ZNF561 ENSG00000273763 HS3ST3B1 ST8SIA5-DT FAM53A AP001178.1 ENSG00000225650 ENSG00000279296 NFXL1 RPL21P53 KLHL10 AKAP1
ENSG00000237021 PPP1R13B AC013549.4 RNU6-770P RNU6-564P NUMBL RN7SL502P ENSG00000232167 AC090607.4 HSPB9 ENSG00000230715 KAT2B ENSG00000266885 AL157938.2 ERO1B AC010401.1 ENSG00000280300 ENSG00000274086 ENSG00000278945 MIR1268A FITM1 PMEL SSBP3P4 GRPEL1 RPL6P11
PLBD1-AS2 HTR6 RPL21P117 HDAC7 PRPF18 DOP1A ZDHHC24 OR51A8P CCNB3 DENND11 STPG4 RCSD1 ENSG00000188646 IFITM3 ENSG00000239917 RN7SL339P ENSG00000231409 RNU7-84P CGA ENSG00000234775 PCBP1-AS1 AC005144.1 ENSG00000223282 ENSG00000262120 ENSG00000231292
IDH3G ENSG00000229097 MSH2 AL162394.1 PRKN ENSG00000105793 USP7P1 LINC02746 AARS1 TMEM222 AC091152.2 ENSG00000277413 ENSG00000219387 ENSG00000254902 ENSG00000231905 NUS1 PRR23A DIP2C-AS2 ENSG00000213592 CDX4 MGLL SELENOK MRPL57P1 AL591845.1 ENSG00000258896
ENSG00000214881 ENSG00000235137 ENSG00000250620 ST7-OT4 MTUS1 ENSG00000235058 ENSG00000215571 GNL2P1 ENSG00000279002 LOC390846 IQCH-AS1 ENSG00000234419 SNAPC4 RSPH1-DT HMGB3P22 ENSG00000258117 LOC102724768 NDUFAF7 PRDX6 C1orf87 RPL21P82 CDRT7 DCUN1D2 LINC01586 RNU7-97P
AC009652.1 MIR4755 ENSG00000237279 H2AC13 KCNMB3 ENSG00000227713 SIRT4 DCTD ENSG00000228757 ENSG00000271664 RNU6-1329P DGKG PABPC4 CLNK AC087752.3 PPP1R1C AP005229.2 CTNNBL1P1 ENSG00000213069 LOC124900497 PIN1-DT ENSG00000225981 TPCN1 TTBK2 ENSG00000270859
ENSG00000260405 SEC63P2 AC127002.2 PCDHB12 CAPN9-AS1 LOC124900539 ENSG00000278865 VPS39 SALL4P4 SLC39A14 AC124045.1 IGLV3-12 RPL21P104 ENSG00000269037 TOX-DT LYRM4 ENSG00000259161 OR10J8P ENSG00000267713 RN7SL201P LINC02150 LOC124903037 RPLP0P12 MTCO2P1 ENSG00000273800
ZNF335 OR8F1P OASL2P AC100774.1 TRIM51FP NATD1 ENSG00000281273 SLC28A3-AS1 CHURC1 RN7SL110P ENSG00000239443 TRAV36DV7 ZNF843 SNX18P2 MIRLET7A1 DYNC1I2 ENSG00000225478 LOC105377862 MSX1 AL772202.1 RNU6-710P AC109479.3 ATN1 AC083809.1 BICRA
LOC105372990 ENSG00000266050 DENND2C SNORD30 PRDM13 STK26 ZBBX AL670729.2 SCFD2 ENSG00000259863 ENSG00000259337 AP005271.1 ENSG00000230124 TARDBP BRPF3 LOC100422497 BNIP3P16 AC093503.2 ZMAT3 LOC107986178 TACC3 ENSG00000277056 AC091544.5 RNU6-348P MST1L
VWC2L-IT1 DPRXP3 ENSG00000279204 CASQ2 AC025887.1 ENSG00000235416 TMEM9 ENSG00000258626 RPL23P5 AL157387.1 NBPF9 ENSG00000268401 LOC100289091 KLK3 RNU6-165P PPP1R12A-AS1 ENSG00000250249 ZEB1-AS1 ENSG00000227072 SNORD96A MIR6804 RNU6-1081P CLSTN1 GSDMD RNA5SP436
LINC02318 ZNF835 LINC01623 ENSG00000251203 ENSG00000224911 ENSG00000250306 RPL31P18 ENSG00000227540 SPDYA ENSG00000250106 RN7SL333P SEPTIN7-DT AC067750.1 LOC100420320 AC091544.4 ZNF317 OR7E14P AC122129.2 NPM1P38 ENSG00000236030 AC106872.5 ABCE1P1 AL354892.3 GLULP4 GAP43
ENSG00000251439 LINC00581 MIF4GD SEC61A1 CAPN13 ENSG00000256077 SYT14 VWA3B MINPP1 CDIN1 MYO19 ENSG00000254170 ENSG00000253483 CACNG7 ENSG00000224043 KRT18P57 AC005544.2 ARHGAP29 SNORD114-29 IGLC2 AC078820.1 ARHGAP31 WASF3 ENSG00000203761 ENSG00000266824
RN7SL823P ENSG00000229226 GNAI1 LOC105375523 ENSG00000242797 AC104506.1 LOC124902824 ATP2B2 RPL26L1 AC004471.1 ENSG00000225094 TRAJ28 CSPG5 AL592466.1 POGZ PGAM1P3 ENSG00000261427 ENSG00000267268 MRPS28 ENSG00000230918 ENSG00000238082 RN7SL789P ZNF561-AS1 AC074344.2 CCDC97
LOC124902081 LINC00326 CCDC152 PIEZO2 LINC00355 CDH22 F12 ENSG00000279014 LOC100887080 POU3F1 BNIP2 IRX4 KHDRBS2-OT1 PRSS12 ENSG00000234219 SNRPGP20 ENSG00000255230 OR4C45 DTWD1 ENSG00000232505 CDC25C AP003059.1 ENSG00000253660 ACSL6-AS1 SCYL2
SYDE1 ENSG00000235186 SPATA9 CFAP221 ENSG00000258290 AC104237.3 ASF1A AC134349.1 AC009154.1 TRAV10 IFFO1 PLCL1 ENSG00000268784 OR4T1P UTS2 RN7SKP52 AL355102.5 AC104662.1 C3orf85 ACVR2B-AS1 MTCO3P31 AC099509.2 RN7SL443P IL9RP2 RHOXF1P1
ELP6 SNORD95 RN7SL34P LINC02554 CADPS2 ENSG00000269118 RN7SKP94 ABHD17A RN7SKP109 RPL7AP5 CERS1 RPP25 ENSG00000278791 SEPHS2 DEMA1 PSMB5 ARL13B ENSG00000213032 TDRD3 LINC03066 CCDC54 CLEC4G XKR4 MAZ CD40
COPE RAD51D EMCN MTND3P25 ENSG00000229173 LINC01231 LOC100419319 ENSG00000250250 ENSG00000183055 TMEM253 SNORA24 AC234772.2 RNY3P9 DFFB CCDC134 IGKV2D-40 AC091153.4 GOLM2 ZGPAT AC011484.1 SPATS2L ENSG00000255257 KPNB1 IMPA2 YIPF4
ENSG00000257097 FARS2-AS2 RPL21P16 GIT2 FAIM2 AC017104.1 RPL5P7 ENSG00000259357 SLC35B4 KIF3AP1 RHOB ERVFRD-1 IGLV6-57 ZNF23 MIR449A CAPN10 LOC105371757 MIR4697HG AC016907.2 ENSG00000203441 ENSG00000250424 AL355816.1 ENSG00000242537 ENSG00000234036 MIR3188
RNU6-190P AC025465.4 ENSG00000234402 ENSG00000272894 SNORD77B ZNF542P ENSG00000243025 RN7SL125P ENSG00000233352 AC011131.1 AL352979.2 ENSG00000248621 AC113398.2 CENPQ ABCA11P ENSG00000224082 AC015688.6 CADPS AC026688.2 AC245140.1 AKNA LOC105370103 PSD AC020891.3 AC090220.1
SPATA2P1 SLC39A10 HSPB1 LINC01852 TMEM115 TTLL4 NEIL3 AC239799.1 TTC7B-AS1 RN7SL40P DENND5A LOC101929021 ENSG00000229204 ENSG00000272921 TRAJ43 MEGF11 ENSG00000223624 KCNK10 DSC2 HSPA8P6 ENSG00000200131 TPM3 LOC105372424 ENSG00000227002 BCL2L1
DYNC1I1 SPATA20 ENSG00000242365 ENSG00000254850 ENSG00000220347 AC104758.4 PRR5 AL121890.5 RABGAP1 HSPA1L WDR45 NEBL ELP4-AS1 ENSG00000260664 ENSG00000233243 CSTB ENSG00000242151 RNU6-1229P NUP160 NIPA2P1 OTOP1 ANKIB1 GJC3 MAP2K4P1 MIR103A1
ENSG00000229878 ENSG00000236420 ZNF76 ENSG00000280249 LOC124904701 ZNF836 ENSG00000229334 AC091133.1 CEP72 BPIFC SYT4 FRAT2 CFAP91 OR4C3 PWWP2A TSC22D4 AC007546.1 EIF3J-DT AC079763.1 RNU6-961P ENSG00000280050 GRIN2D ENSG00000213590 SLC1A3-AS1 AC025366.1
ENSG00000229367 RN7SL217P RNU6-571P UCHL1-DT AC008438.2 ENSG00000260184 AC104831.1 ENSG00000260565 ENSG00000258901 LCTL ENSG00000237456 DBX2 MESP2 AC005828.2 PRPSAP2 FABP6 ANKRD34B RNA5SP309 RNU6-338P PPP1R10 ENSG00000220343 CD86 AL442128.2 WDFY1 ZNF85
MTG2 ENSG00000256128 C1RL-AS1 UBXN10-AS1 FXYD3 AC011510.1 HGS AL449423.1 CTAGE14P ENSG00000253507 LINC02299 AC114912.1 USP45 MT-TW AL139099.2 DYNC1H1 ENSG00000237990 SNORD56 TRPC4AP UBE3B ENSG00000279699 NOA1 ENSG00000262141 GPR151 LRBA
LPCAT3 ENSG00000229542 MRPS15P1 DCX RAD18 ENSG00000257951 AL158834.1 ENSG00000230105 PDHB ASIC2 ENSG00000225832 SRRD CDC14B AC087280.2 ENSG00000270917 CNPPD1 AC132938.2 HSPE1 MIR6078 CLDN14 DYRK3-AS1 ENSG00000249360 PRSS56 NDUFB2 IKZF3
RPL7L1P12 ENSG00000227660 ENSG00000178081 ENSG00000251209 NXPE3 ENSG00000215515 ENSG00000224944 LMF1 ENSG00000279658 MAGEH1 ENSG00000250346 ITGB2 CSAG1 MTND3P8 ADCY9 ENSG00000266184 OR7E158P AP2A1 ENSG00000280354 C6orf163 HOXA4 ENSG00000224692 LOC124900424 AC128709.1 OR1J2
AL357673.2 RN7SKP250 LOC100419712 AC008764.2 PFN1 ANKRD20A1 MIR1284 CCT3P1 LINC01845 PELI3 TMEM150A TUB ELOA2 ENSG00000260688 RAB32 ERAS KLHDC7B-DT ENSG00000280086 AC016590.3 RN7SL50P CNST AL512770.1 AC078880.4 RN7SL38P MTCH2P2
NEURL3 AC105177.1 KCTD5 VN1R108P ENSG00000233656 RN7SL648P SEC24D AC079790.1 ENSG00000259270 GJA5 IGHV3-75 ENSG00000199815 MIR4766 RN7SL310P AC133634.1 ENSG00000235525 RN7SL48P ENSG00000235278 ENSG00000275871 MIR5700 AC104662.2 RNA5SP95 TBX19 SDHAP2 ASNSP1
SERPINB8 SNORD118 LINC02002 RNF32 ENSG00000227416 KLHDC1 METTL2B ENSG00000236681 RNA5SP212 AGO2 AL034374.1 PUF60 CRB1 MEP1B LOC100133252 RRAS GTF2H3 CKAP2-DT GARIN3 MIR6754 TMEM101 MPRIP AL772155.1 RPS17P7 HNRNPH1P1
AL049536.1 SNORA55 RPL13AP25 RNU6-252P OBP2B ENSG00000229256 ZNF442 GSTM3 AC015574.1 AC015987.1 ENSG00000260395 AL031280.1 SF1 RNU1-78P ENSG00000231922 ENSG00000270726 AC092127.1 MS4A1 SLC38A4-AS1 AL355102.3 ENSG00000283582 PDGFA-DT ENSG00000172799 AC027449.1 RNU6-1248P
CD101-AS1 ZNF670-ZNF695 AC104777.2 ENSG00000279394 TNRC18 ANO2 RNU6-108P LRRC37A16P AC103809.1 EMC3 ENSG00000267441 POLD1 ENSG00000250564 MTND2P40 ZNF286B LOC105370047 ENSG00000243694 RNU7-154P ENSG00000280082 AL139354.1 EME2 AL365356.1 BLZF1 ENSG00000260497 KLK5
ENSG00000254758 ENSG00000258990 PURA INPP5D ENSG00000273407 RNU6-1310P FMC1 RPL31P21 AC009974.1 CNTNAP3B NSFL1C ENSG00000260984 SNAP47 ENSG00000267022 ABHD11 ENSG00000213133 RPL10P16 PRMT1 SMTN ENSG00000226976 SAXO5 PTPRZ1 NFIB-AS1 EEF1D ENSG00000275673
FOXH1 MIR4434 ENSG00000176043 RPS10P3 UTP11 IGHV3-13 ADGRD2 RPS10P11 AC092574.2 SPAG4 ERLIN1 NOP53 RN7SL288P MXRA8 KRT18P27 AL713965.1 ABCB9 ENSG00000233962 AL121759.1 ENSG00000271874 LOC100129215 PPP1R42 ENSG00000268711 ENSG00000236085 ENSG00000237415
KCNK9 CCL27 ENSG00000269054 DDX6 IL5RA TVP23B ENSG00000279817 ENSG00000279322 ENSG00000259839 RN7SL304P AL020994.1 SPAG8 ENSG00000250651 LSP1P4 PARP2 RABGAP1L-AS1 AC097103.1 ENSG00000253525 EIF4A1 AL132857.1 CTDNEP1 LRIG2-DT ENSG00000217094 AC002480.1 ENSG00000244286
SESN3 BEGAIN LOC100286962 BDH1 IFI6 AC026523.1 LYSMD4 ENSG00000267348 RN7SKP17 MIR4449 KANK1 ENSG00000235786 NPEPPSP1 CBFB AC120036.4 LINGO1-AS2 RPL18AP14 AC007014.2 ENSG00000219280 FOCAD-AS1 CA5B TXNL1 ENSG00000271298 DGAT2L6 KRTAP11-1
ENSG00000236877 CYB5D1 RGS13 KLHL5 KLHDC9 TBC1D19 CDC73 TASOR2 SEC23B ECM1 TPGS2 DUX4L26 ENSG00000259418 MT-TS1 GRIFIN LOC107987282 RN7SKP114 SNTG2-AS1 LINC01972 AL645608.5 YTHDC1 OR13E1P H3P30 AC009558.2 LINC02262
GLCCI1 SERF2 ENSG00000260232 ACKR4 ENSG00000237567 NARS2 ZFYVE1 NFYA PCDH1 ENSG00000227873 GSE1-AS1 SF3B5 UVRAG DMTN RN7SL42P ENSG00000259367 AC009053.2 HOXA-AS3 ANKRD10 WDR43 RPS15AP39 AP1M1 AC008945.1 RNU6-1108P CALCOCO1
ENSG00000255093 BRD3OS MIR378E SPDL1 ENSG00000281182 ENSG00000239395 RN7SL202P LOC124905169 SEPTIN14 ANKRD30B ENSG00000205716 ENSG00000239503 LINC01387 ATF2 AP3S2 ZNF418 TRAV12-1 VAV3 AL451067.1 MIR1470 ENSG00000272299 TM4SF5 ENSG00000279717 AC089998.4 GBP2
RNU6-693P ENSG00000260493 ENSG00000260887 AGGF1P7 OC90 GCATP1 SREK1 RNA5SP462 CRTAM PPP1R8 UBE2Q2P1 ZNG1B RNU6-1311P ENSG00000268892 LOC100128373 ENSG00000250448 HOXA11 ABTB2 ENSG00000230860 CPVL FBXL7 TAX1BP1 ANKRD26 LINC02078 ENSG00000172186
SAMD8 SCGB2A1 ENSG00000226577 ENSG00000270342 ACTN2 ENSG00000204110 MIR553 CLGN ENSG00000255727 ENSG00000124097 TRAPPC6B SPEN RNU4-31P WT1 CATSPERG SNRPD2 PROC ENSG00000228415 RNU1-155P SEC16A H3C11 LINC02090 TRBV20-1 AL136099.1 NDUFB10P2
AL359752.1 PAICS SHC2 ENSG00000267149 MGAM2 RNASE12 BLVRA RGL1 ENSG00000259078 IGHV4-39 LINC02747 ENSG00000280365 RGS17 ANGPT1 RPL17P28 STX1B SUMO3 RPL19P11 AC010451.3 SNORD116-11 PCBD2 RN7SL832P ENSG00000278915 LINC01228 RNU6-1120P
POU5F1 ENSG00000258557 OCSTAMP AC096736.2 ANKRD13A AC005540.1 ADARB2-AS1 ENSG00000251018 RANBP3 M1AP ENSG00000226972 MMEL1 ARL4C ENSG00000236476 ENSG00000251572 ENSG00000270779 SCARNA8 RHOBTB2 KLK9 ENSG00000260272 ENSG00000233673 ILF2P1 POLR2DP2 SCGB1D1 AC091891.1
CHRNA5 LRRC46 AC008734.2 SNORD99 ENSG00000275468 AC008659.1 RETNLB NEK11 ENSG00000282100 RNU6-1073P TMEM51 AL096869.3 MAHAC MRPL49 TMEM192 GASK1A ENSG00000188850 NRM RAB30-DT MRNIP-DT LRRC2 ENSG00000237978 MIR3650 CCL3L3 MOG
ACTR8 LOC442427 ANKRD11-AS3 RN7SKP167 GNAI2P2 SOCS6 ERBB2 DERL3 DDB1 AL445222.1 ENSG00000258466 MTA3P1 ENSG00000274245 SPRY3 ZDHHC12 IPO8 CCSER2 AQP1 BMP4 FGFR3 SNHG15 ENSG00000233711 RNU6-556P CICP12 UGT3A1
PRADC1 OPN3 AC106875.2 NCKAP5-AS1 LHX8 ENSG00000252249 SMOX ENSG00000223646 ENSG00000224869 ENSG00000253997 OSTN ENSG00000237453 TRAK1 LOC101927040 ENSG00000249293 MT-TF SULT1B1 ENSG00000235988 ENSG00000279887 RGR REX1BD ENSG00000174715 POLR1H LOC401957 ENSG00000259608
RPL30P13 UACA ENSG00000223791 MDN1 PSMA6P3 SNORD115-21 MRPL9 AC005757.1 AC009269.3 RPL18AP8 ENSG00000258179 ENSG00000258531 CHST12 ENSG00000255368 ENSG00000249255 RNASE1 LINC02168 CD83 CASP8 UBA52 ENSG00000105988 EFCAB6-DT ENSG00000213368 ARFGAP1 SEC24AP1
LOC101060021 AC004542.1 POU3F3 AC103987.2 ENSG00000231588 LINC01386 RN7SL15P ENSG00000234789 ENSG00000277859 CCAR2 LINC03057 HIF3A TECR SIX3-AS1 PHACTR2 AC087477.5 INCA1 ENSG00000264575 ENSG00000227532 ENSG00000253434 KLC3 NAP1L5P1 LOC100420880 VN1R66P APOBEC3F
RNA5SP409 ZSCAN30 MAPT-IT1 ENSG00000241102 ENSG00000280306 AC015802.4 NENFP3 MAGEE2 PCGF5 ENSG00000253227 AL008718.2 TPTEP1 PLEKHA1 MADCAM1 COLCA1 RTL6 MIR582 AC018521.6 RNA5SP298 MCUB CD38 OR7E22P AC099676.1 ENSG00000250853 ENSG00000213959
ENSG00000279616 LINC02704 ENSG00000230039 ENSG00000255672 MRPL2 PTCRA ENSG00000197182 NFATC2IP-AS1 ENSG00000237810 TPGS1 ASH1L OR4K13 SRSF11 ZNRF1 AC084116.1 NREP ENSG00000224689 LOC124900492 TREX1 AC018866.1 ZNF474 USHBP1 RNU7-111P ENSG00000259356 DOCK1
VN1R71P AL158847.1 ENSG00000279555 ENSG00000266786 CDC27 HSDL1 ENSG00000223741 CEP97 MIR3144 LOC390332 LANCL3 AC009229.1 ENSG00000232230 ENSG00000235240 LOC643348 AC068389.1 ENSG00000237775 SLC9B1 AC079907.1 IGHV1-58 RPL36AP38 MIR325 AC012414.5 CRKL GET1
IGLCOR22-2 LINC01425 P3H4 MYO9A-AS1 OR51E1 ENSG00000240869 ENSG00000224629 AC055758.1 ENSG00000235635 ENSG00000271159 SFN AP3B1 AOX2P AC008147.1 ENSG00000182257 REC114 CTRB2 LOC100288146 NUDT15 BNC2-AS1 ENSG00000243243 BAZ2B AL360270.1 THAP1 RPL24P3
LOC124900296 ENSG00000234175 AC025259.1 ITK CIMAP1A FUBP3 MTMR12 CRYBG3 AC116667.1 CYP2C8 ALOX12P2 RRP7BP AC024075.3 MCM4 MIR3660 PCDHGA6 GRIP2 ENSG00000278861 MTND4LP7 AL355300.1 AC018946.1 ENSG00000230828 TRNAU1AP TRDJ3 CEP83
RPL21P120 ENSG00000223831 ENSG00000271680 CPNE8 AC010326.3 RNU4-40P GJA4 ZNF506 RNU6-873P SLED1 COX15 SLC22A4 HSD17B7 TMEM35B ENSG00000279617 H2AC15 PES1P1 FRMD3-AS1 AC010186.3 AC005920.1 AC019209.2 BTBD3-AS1 ENSG00000242180 RNA5SP178 ENSG00000279180
NUDT18 ENSG00000249924 AC010834.3 CHRNA4 KRTAP5-8 LOC124903387 LOC403312 LOC101927141 SLC45A4 ENSG00000251164 AC018521.2 DCTN2 VWA5B2 MIR580 LINC01275 DPY19L3-DT CAMKK2 LAMTOR4 DIS3L2P1 MIR5582 HMGB1P39 IGHD6-13 ENSG00000283196 LOC100422263 RPL10P11
ENSG00000283220 ENSG00000262352 AC079799.1 PLBD2 AC116366.1 LOC124900220 UBQLN1 AQP4 RNF32-DT ENSG00000230607 AF230666.2 CDK5RAP2 ENSG00000246596 MPLKIP RPSAP48 FTLP18 NFRKB TRIM28 ME3 NRDE2 AHI1-DT ENSG00000257865 RNU7-70P CASC3 ENSG00000254537
RPL4P4 S100B LRIG3-DT RPL7AP8 HTR2C MRPS22 MCF2L2P1 FAR2-AS1 RHOBTB1 ENSG00000255452 ENSG00000226268 RNU6-1289P RN7SL509P KCNJ15 ENSG00000189348 PM20D1 FLJ42393 MBNL2 AC006058.3 AIRE RPS3AP44 ENSG00000237646 ENSG00000254572 FEV AC099794.1
ZNF484 MIR1180 ENSG00000259869 ENSG00000235182 DCLRE1B DAB2 LOC105373223 ENSG00000232743 ENSG00000258944 MIR6790 MAPK11 RNU4ATAC7P RPLP1P9 GPR27 AC122688.2 RNU2-49P RPSA IL17A FGFR3P6 EIF3B LOC101928495 ENSG00000224761 AL356756.1 RACK1P3 ENSG00000242017
AC103740.2 TBCEL RN7SL107P AMPD3 ANKRD53 PUM2 SLC43A2 ENSG00000233766 ENSG00000249209 ZFHX4 AP005899.1 B3GAT1 ENSG00000145391 RN7SL727P ENSG00000214298 ENSG00000229857 LINC02537 EPIC1 AC011474.3 SLC25A47 LINC02175 ATP5MF-PTCD1 ENSG00000278380 MTCL3 PCSK9
KCNT1 AL355483.2 AC008543.5 LOC100128059 HEG1 ENSG00000231991 C17orf100 ENSG00000258036 FERMT1 KCNJ2 AC092608.1 LINC02443 ENSG00000228055 SLC41A3-AS1 VWA5B1 ENSG00000230570 ENSG00000253879 ENSG00000234476 ANGEL2 ENSG00000236604 MRPL57P8 ENSG00000228289 MIR4636 ENSG00000231837 ENSG00000275400
SLC24A5 ARRDC1-AS1 APOOL AC006557.3 MANCR LINC02724 ENSG00000223822 ZNF397 AC104964.3 SYPL1P2 ENSG00000249183 MIR1289-2 ENSG00000258440 MIR5681B CDH18 ENSG00000270433 ENSG00000271714 LRP5 MTHFD2P7 RFXANK RNA5SP282 DPY19L4P1 METTL8 MIR3649 MTSS2
AC239803.1 ENSG00000226515 AL162231.2 ENSG00000263146 ENSG00000268560 TSPYL6 RN7SL863P PICSAR IGLV1-44 TMEM183BP NR0B1 ZNF185 ARPC1AP1 ENSG00000278979 SLC16A12-AS1 ENSG00000233583 MIR101-2 PTGS2 PIK3R5 NSDHL ENSG00000272989 MIR4507 BPIFA3 ATG9A AC002480.2
VLDLR-AS1 ARL14EP-DT RNA5SP143 DTX3L RN7SL441P GKN1 PPP6R1 EEF1A1P20 PCDHGB9P ITGA11 BMS1P15 AP005205.1 RPL22P20 AL161638.2 ENSG00000275981 H4P1 LINC01504 FICD BRK1 ENSG00000224323 AC018645.3 ENSG00000238275 MED13 ALG10B H2BC26
AC000058.1 NXPE2 ST3GAL5 ENSG00000218512 GCFC2 ERICH6-AS1 EIF4EBP3 AC010997.5 ENSG00000260112 RPL21P124 DUTP4 ENSG00000251311 ENSG00000227288 FCRL4P1 IGHV1-2 HDGFL3 CRTC3-AS1 FASTKD5 MIR589 PPP1R35-AS1 NRAV TBC1D32 AMBP C2orf78 NFYC
ENSG00000225138 ENSG00000257113 RNU4-41P ENSG00000250271 ZNF432 KLF17P2 ENSG00000233547 ENSG00000251537 ENSG00000220734 AC078852.1 ADCY6-DT ENSG00000271264 TMEM106C SLC38A7 PPIE MRPS17P5 ZNF57 MIR5009 RNU6-1267P ENSG00000224097 CRHBP LOC124907880 LINC00879 ENSG00000230244 ENSG00000248949
AL355974.2 LINC00685 ENSG00000269107 IGKV3OR22-2 OR1L4 P4HA3 HOXD4 ENSG00000251778 YWHAZ ENSG00000241305 AC037487.2 CYP4F26P LYST SUV39H2 ENSG00000255065 ZNF175 ENSG00000220541 MIR548AO AC073651.1 ENSG00000244255 RNU6-182P ENSG00000225078 PRX LINC02412 POM121
LOC101927793 ENSG00000272967 ENSG00000279277 ENSG00000256310 RBPJL MIR548AP ENSG00000271849 RNU6-169P PHC3 RNA5SP46 SMARCC2 ENSG00000255575 ESRRA AL359091.5 ENSG00000254111 AL390195.2 TIMCC H2BC18 PINK1-AS TRD-AS1 ADTRP SLC5A11 ENSG00000258536 ENSG00000122043 ENSG00000225447
ENSG00000257271 HMGB1P43 ENSG00000234767 SPTB SRPX2 AC103739.2 SSTR5 ENSG00000235857 FA2H SLC9A9 NXNL2 RPS16P7 DLX2 TMEM64 GRIA4 ENSG00000250344 ENSG00000223657 ENSG00000224014 SNORA71C ZNF93 DNASE2 DNAJB6P8 TAF11L14 DHRS4L2 LOC124904986
INS-IGF2 STRADB MRPS17P1 CYB561 SNORD114-23 ENSG00000263963 AC016383.1 RNU7-11P ENSG00000225574 AL445493.2 PREPL ENSG00000223691 MRPL48 LINC01307 MMAB RFKP3 ENSG00000223633 HSPBP1 ZBTB7B AC087477.4 KATNBL1P1 EEPD1 GARIN2 ENSG00000248295 PRKX
KRT8P21 ENSG00000236323 GTPBP3 AL139280.1 CHCHD7 ZIC3 LOC100289206 ENSG00000274116 ZSCAN23 AC008406.2 ENSG00000249056 ENSG00000259441 TERLR1 ENSG00000259585 RN7SL197P ENSG00000242387 KDF1 KCNU1 PKHD1 ENSG00000252200 ENSG00000277426 ENSG00000267714 KRTAP5-AS1 MIR138-2 AC080013.3
ZNF385B TES PTPN1 IGHM UCKL1 RPL17P44 LOC100420580 LINC01490 RAB5IF BAX PCED1B-AS1 ENSG00000279235 AC126323.3 LOC101929662 BRIP1 ENSG00000250332 AC104695.4 AC007638.1 ENSG00000227585 ENSG00000254197 RNU6-438P LINC01870 RRAGA AC126177.8 RPL6P18
